Organism: Homo sapiens
Source: ChEA3 tissue library, muscle
Content: genes co-expressed with the factor in samples of this tissue

Co-expressed genes (299):
RUNX1T1, ARID1A, RBFOX2, DENND5B, MYOCD, TJP1, FGD6, DIP2B, ERC1, PRICKLE1, EPB41L3, CXXC4, PHF21A, PBX1, SETD5, KIF26B, ABLIM1, PTPRD, EP300, GSK3B, TRIM24, RSF1, NCOA6, ZNF609, RAB3IP,
BCL9, BMPR2, NOL4L, CACNB2, NUDT4, NREP, MCC, PKP2, PRDM11, NAV2, TTC28, PPP1R13B, DPYSL3, MPDZ, ZNF608, RBPMS, SEMA6D, PLAGL2, PROX1, ATP11A, POGZ, HCN4, ZKSCAN8, RYR2, YLPM1,
NAV1, MTUS2, ERBB4, RP11-415I12.2, CUX1, MEF2A, KIF21A, MAGI1, TBX5, TBX20, MAML3, WNK1, DAAM1, FIGN, CADPS, ZNF704, CBX5, MLLT10, ARHGAP31, NIPBL, CYFIP2, RIMKLB, TANC2, GCNT2, ZNRF3,
ATXN2, ABI2, ARID2, FBXL7, ZMYM3, ARHGAP42, ASXL3, CDH2, DSP, SGPL1, CACNA1C, HIVEP1, ZMAT4, ADNP, MARK1, MTCL2, BPTF, CHD7, DNAJC6, STOX2, DAB1, PIAS1, KCNH7, PHC1, DISC1,
MEX3A, ARHGAP35, ZBTB5, ZC3H13, TANC1, TDRP, SPHKAP, FRAS1, CCNJL, CORIN, ADGRL1, SNAP91, EXOC6B, MACROH2A1, RBPMS2, UBXN2B, MYEF2, FILIP1, TSPYL3, ATP1B2, GRIP1, TECRL, UBE2H, NEBL, REST,
GAB1, PLXNA4, PALM2AKAP2, DPP3P2, RASL11B, DCAF7, IGSF3, ARHGEF9, KDM6A, CTNND1, TET3, SDK2, TOX, SIPA1L2, NHSL1, PLEKHG4B, ERC2, LGR4, GATA4, VANGL2, ST6GAL1, MYL4, CSRNP3, GNAS, STRBP,
SEC61A2, ZNF334, TGFB2, DNAH10OS, PUM2, KCNJ5, PRRC2B, PHC1P1, ALPK2, PCDH7, COX6CP13, ZNF318, ZMIZ1, ITSN1, FXYD6, POPDC1, HDAC1P2, CTTNBP2, ZNF521, TMEM200C, EPM2AIP1, PRRC2C, AAK1, KIAA1958, TPM1,
VWDE, EDDM3B, DNAJC5G, AUTS2, ERBB2, CBL, STRN, NF1, TNIK, AFF3, EDDM3DP, BMP5, FHOD3, FBN2, SLC38A1, PDLIM1P4, MAPK4, AFF2, MPPED2, INTS6L, EMP2, UBR4, GATA6, CCDC141, DNAJC19P8,
CELSR1, NSD3, RAPGEF2, ZC4H2, NLGN3, RP11-549A6.1, CTNND2, CUX2, SLC8A1, SORBS2, NSUN7, PLEKHG2, GATAD2B, FAM120B, EDNRA, NLK, SLC22A23, ZNF532, FRMD4B, MIR1915HG, KDM3B, DNMT3A, SUPT20H, ATP1A1, CGNL1,
MTND2P23, ROR1, OR13K1P, CIMAP3, OR7E7P, FGF18, NUP214, GCNT2P1, DPY19L2P1, ABAT, WEE1, KIDINS220, CDK14, TAB2, TRIM33, FNDC9, BTRC, LARP1, USP51, ADGRL3, SYT9, RNF38, BAZ2A, PTPN21, HECTD4,
SALL2, ELAPOR2, LIX1, ZNF618, AC080125.1, PCDHA3, MYRFL, HIGD1AP6, NSD1, GSE1, SLC6A2, SHROOM2, KCNH2, GOLIM4, IGF1R, SPSB4, RPS26P21, RBM20, BRINP3, CHN2, MAST4, DVL3, NOS1AP, GREB1, DICER1,
ARL5AP3, RP11-73M18.11, TRRAP, BACH2, GDF11, SPPL3, CNTN5, ZFHX2, AFDN, CTPS2, EP400, XPR1, ANKRD17, G3BP2, PHF12, ICA1, CDK8, TMTC2, ARSDP1, MYSM1, CMTM4, TSPAN18, GPRIN3, ACVR2B

Transcription factor: ZNF827 (zinc finger protein 827)
